Organism: Rattus norvegicus
Source: Gene Ontology annotations
Aspect: biological process
Further genes annotated only to more specific terms: 311
Evidence codes: IEA electronic annotation

Genes annotated directly (1):
- Bmper (BMP-binding endothelial regulator): involved in, IEA

GO term: regulation of transmembrane receptor protein serine/threonine kinase signaling pathway
Any process that modulates the rate, frequency, or extent of the series of molecular signals generated as a consequence of a transmembrane receptor serine/threonine kinase binding to its physiological ligand.
Identifier: GO:0090092
Synonyms: regulation of transmembrane receptor protein serine/threonine kinase signalling pathway
Parent terms: is a regulation of signal transduction
Regulates: regulates cell surface receptor protein serine/threonine kinase signaling pathway
Child terms with annotated genes: regulation of transforming growth factor beta receptor signaling pathway (175); regulation of BMP signaling pathway (117); regulation of activin receptor signaling pathway (27); positive regulation of transmembrane receptor protein serine/threonine kinase signaling pathway (115); negative regulation of transmembrane receptor protein serine/threonine kinase signaling pathway (193)
